# PD229109

Organism: Homo sapiens
Source: Probes & Drugs

Targets (6):
- THRB (thyroid hormone receptor beta): biochemical pActivity 5.0
- POLB (DNA polymerase beta): biochemical pActivity 4.4
- TDP1 (tyrosyl-DNA phosphodiesterase 1): biochemical pActivity 4.6
- LMNA (lamin A/C): biochemical pActivity 6.1
- TP53 (tumor protein p53): biochemical pActivity 5.45
- MAPT (microtubule associated protein tau): biochemical pActivity 5.48
